# Survival motor neuron complex variants (SMN-CPX)

Organism: Drosophila melanogaster
Source: FlyBase gene groups

Survival motor neuron complex - gem4c variant (SMN-C-4C) (4):
rig, Smn, Gem2, Gem3

Survival motor neuron complex - gem4b variant (SMN-C-4B) (5):
Gem2, Gem3, Gem4b, rig, Smn

Survival motor neuron complex - gem4a variant (SMN-C) (5):
Gem2, Gem3, Glos, rig, Smn

Identifier: FBgg0001830
Child terms with annotated genes: Survival motor neuron complex - gem4c variant (SMN-C-4C) (4); Survival motor neuron complex - gem4b variant (SMN-C-4B) (5); Survival motor neuron complex - gem4a variant (SMN-C) (5)
